# vagina development

Organism: Mus musculus
Source: Gene Ontology annotations
Aspect: biological process
Evidence codes: IEA electronic annotation; IGI genetic interaction; IMP mutant phenotype; ISO sequence orthology

The reproductive developmental process whose specific outcome is the progression of the vagina over time, from its formation to the mature structure.

Genes annotated directly (12):
- Rbp4 (retinol binding protein 4, plasma): involved in, IMP PMID:15994349
- Mertk (MER proto-oncogene tyrosine kinase): acts upstream of or within, IGI with Tyro3 (results in development of vagina) PMID:18393392; IGI with Axl (results in development of vagina) PMID:18393392 | involved in, IEA
- Tyro3 (TYRO3 protein tyrosine kinase 3): acts upstream of or within, IGI with Axl (results in development of vagina) PMID:18393392; IGI with Mertk (results in development of vagina) PMID:18393392 | involved in, IEA
- Bax (BCL2-associated X protein): acts upstream of or within, IGI with Bak1 (results in development of vagina) PMID:11163212
- Bak1 (BCL2-antagonist/killer 1): acts upstream of or within, IGI with Bax (results in development of vagina) PMID:11163212
- Lrp2 (low density lipoprotein receptor-related protein 2): involved in, IMP PMID:16143106
- Esr2 (estrogen receptor 2 (beta)): acts upstream of or within, IGI with Esr1 (results in development of vagina) PMID:10976058
- Tacr3 (tachykinin receptor 3): involved in, ISO; IEA
- Esr1 (estrogen receptor 1 (alpha)): acts upstream of or within, IGI with Esr2 (results in development of vagina) PMID:10976058
- Axl (AXL receptor tyrosine kinase): acts upstream of or within, IGI with Tyro3 (results in development of vagina) PMID:18393392; IGI with Mertk (results in development of vagina) PMID:18393392 | involved in, IEA
- Lhx1 (LIM homeobox protein 1): involved in, IMP PMID:14695376
- Wnt5a (WNT family member 5A): acts upstream of or within, IMP (results in development of vagina) PMID:15073149

Identifier: GO:0060068
Parent terms: is a female genitalia development
